Organism: Danio rerio
Source: Gene Ontology annotations
Aspect: biological process
Evidence codes: IBA biological aspect of ancestor

Genes annotated directly (3):
- ntrk3b (neurotrophic tyrosine kinase, receptor, type 3b): involved in, IBA
- ntrk3a (neurotrophic tyrosine kinase, receptor, type 3a): involved in, IBA
- ntrk1 (neurotrophic tyrosine kinase, receptor, type 1): involved in, IBA

Further genes annotated to more specific terms (8):
kidins220a, kidins220b, ngfa, ngfb, ntf3, ntf4, ntrk2b, shoc2

GO term: cellular response to nerve growth factor stimulus
A process that results in a change in state or activity of a cell (in terms of movement, secretion, enzyme production, gene expression, etc.) as a result of a nerve growth factor stimulus.
Identifier: GO:1990090
Synonyms: cellular response to NGF
Parent terms: is a cellular response to growth factor stimulus; is a response to nerve growth factor
Child terms with annotated genes: nerve growth factor signaling pathway (8); cellular response to brain-derived neurotrophic factor stimulus (1)
